Organism: Homo sapiens
Source: Harmonizome dataset Roadmap Epigenomics Histone Modification Site Profiles
Set type: histone modification site profile
Association: gene-histone modification site profile associations by modification of histone near gene in cell or tissue
Measurement: histone DNA-binding by ChIP-seq

Genes (2163):
AADACL3, AADAT, AAGAB, AARSD1, ABCB4, ABCC8, ABHD14A, ABHD14A-ACY1, ABHD14B, ABI3, ABITRAM, ABL1, ABL2, ABLIM1, ABT1, ACAD10, ACAD9, ACADM, ACAP1, ACBD5, ACCS, ACE, ACER3, ACSM6, ACSS1,
ACSS2, ACTA1, ACTMAP, ACTR5, ACTR6, ACY3, ADAM33, ADAMTS4, ADAMTSL1, ADAT1, ADAT2, ADCK2, ADCK5, ADCY8, ADD2, ADGRD2, ADGRE5, ADGRG6, ADHFE1, ADI1, ADRA1A, ADRB1, AFMID, AFTPH, AGA,
AGBL2, AGBL5, AGK, AGL, AGO3, AHR, AHSA1, AIRIM, AJM1, AK1, AK3, AKAIN1, AKAP9, AKR1B15, AKR7A2, ALAS1, ALDH18A1, ALDH1A3, ALDH1L1, ALDH6A1, ALDH9A1, ALDOA, ALDOC, ALG12, ALKBH3,
ALKBH6, ALKBH8, ALMS1, ALOX12, AMER2, AMIGO1, AMPD3, ANAPC15, ANAPC4, ANK2, ANKH, ANKK1, ANKRD13C, ANKRD13C-DT, ANKRD16, ANKRD29, ANKRD37, ANKRD39, ANKRD45, ANKS1B, ANKZF1, ANO2, ANO7, ANXA4, ANXA7,
AOX1, AP1G2, AP1M1, AP2M1, AP4B1, AP4E1, AP5Z1, APMAP, APOA1, APOBEC3B, APOL6, APPBP2, APRT, APTX, AQP11, ARFGAP1, ARFGEF2, ARFIP1, ARFIP2, ARHGAP9, ARHGEF16, ARID5B, ARL15, ARL16, ARL6,
ARMC10, ARMH1, ARPC4, ARPC4-TTLL3, ARRDC1-AS1, ARSA, ART5, ARTN, ASAP1, ASAP2, ASB1, ASB2, ASB7, ASB8, ASCC1, ASTE1, ASTN1, ASXL1, ATAD1, ATF1, ATF6B, ATG13, ATG16L2, ATG2A, ATG9A,
ATL2, ATOH1, ATP13A2, ATP13A5, ATP1A1-AS1, ATP2A3, ATP2B4, ATP2C1, ATP5MC1, ATP5MC2, ATP5MC3, ATP5PB, ATP5PO, ATP6V0A1, ATP6V0D1, ATP7B, ATP8A2, ATP8B1, ATP8B2, ATP8B5P, ATR, ATXN7L2, ATXN8OS, AUP1, AURKB,
AVEN, B2M, B3GALT5-AS1, B3GALT6, B3GAT3, B3GLCT, B4GALNT4, B4GALT2, B4GALT7, BACE1, BAG1, BAIAP3, BAP1, BBLN, BBS12, BCAM, BCAS2, BCKDK, BCL10, BCL2L12, BCL2L13, BCL6B, BCRP3, BCS1L, BDH2,
BDNF, BDNF-AS, BFAR, BHLHE23, BICC1, BICDL1, BIK, BIRC2, BLOC1S5, BLOC1S5-TXNDC5, BLTP2, BLVRB, BMAL1, BMI1, BMP5, BOC, BOD1L1, BOP1, BPHL, BPIFB3, BRAP, BRCA1, BRCA2, BRD1, BRD7,
BRD7P3, BRD9, BRIP1, BRIX1, BRPF1, BRSK2, BSDC1, BSN, BSN-DT, BSPRY, BTAF1, BTBD17, BTBD6, BTBD7, BTF3, BTK, BTRC, BUD13, BUD31, BYSL, BZW1, C10orf88, C11orf16, C11orf68, C12orf42,
C12orf60, C14orf132, C14orf93, C17orf100, C17orf58, C18ORF21, C18orf54, C19orf47, C19orf81, C1GALT1, C1orf21, C1orf74, C1S, C22orf23, C3orf36, C3orf49, C3orf70, C4orf33, C4orf51, C5orf22, C5orf34, C7orf33, C8orf33, C8orf48, CA13,
CA2, CABCOCO1, CABIN1, CABYR, CACFD1, CACNA1D, CACNB4, CACTIN-AS1, CALCA, CALCOCO1, CAMK2D, CAMK2N2, CAMKK1, CAMTA2, CAND2, CAP1, CAPN13, CAPN14, CAPN15, CAPZA1, CARD10, CASP8, CASP8AP2, CASP9, CASQ1,
CASQ2, CASR, CASTOR1, CBLB, CBLN3, CBLN4, CBX2, CBX6, CBX7, CC2D1B, CCDC121, CCDC124, CCDC134, CCDC137, CCDC140, CCDC141, CCDC157, CCDC159, CCDC163, CCDC167, CCDC170, CCDC183, CCDC3, CCDC43, CCDC6,
CCDC63, CCDC69, CCDC83, CCDC85A, CCDC87, CCDC97, CCKBR, CCL20, CCL25, CCNA1, CCNDBP1, CCNE1, CCNF, CCS, CCSER1, CCT6B, CD101, CD226, CD46, CD52, CD79A, CD9, CDC25A, CDC25C, CDC37L1,
CDC42BPB, CDC42EP4, CDCA5, CDCP1, CDH17, CDH20, CDH22, CDHR3, CDIPT, CDK15, CDK18, CDK19, CDK4, CDK5RAP3, CDKAL1, CDKL1, CDKL2, CDS1, CEACAM1, CELSR3, CENATAC, CENPF, CEP126, CEP131, CEP162,
CEP350, CEP72, CEP76, CEP85L, CES1P1, CES2, CFAP119, CFAP276, CFAP53, CFAP68, CFAP70, CFAP73, CFDP1, CFLAR-AS1, CH25H, CHAD, CHAMP1, CHCHD1, CHCHD4, CHCHD5, CHCHD6, CHD9, CHFR, CHKB, CHKB-CPT1B,
CHMP1B, CHMP2A, CHMP3, CHMP4C, CHMP5, CHN1, CHPF, CHRM5, CHRNA9, CHRNB2, CHST3, CHST4, CHSY3, CIAO2A, CIAO2B, CIAPIN1, CIART, CIB1, CIDECP1, CIMAP1C, CISD1, CIT, CITED1, CIZ1, CKLF,
CKLF-CMTM1, CLASRP, CLCF1, CLCN3, CLDN1, CLDN11, CLDN15, CLDN4, CLDN5, CLDN9, CLEC11A, CLEC14A, CLEC1A, CLEC6A, CLEC7A, CLGN, CLN6, CLNS1A, CLPTM1L, CLTA, CLTB, CLVS2, CLXN, CMC2, CMTM2,
CMTM5, CMTM6, CMTR2, CNGA3, CNN1, CNOT11, CNOT4, CNOT6, CNOT9, CNR1, CNST, CNTLN, CNTN4, CNTNAP2, CNTNAP5, CNTROB, COA6, COBLL1, COG8, COL12A1, COL14A1, COL17A1, COL20A1, COL24A1, COL7A1,
COLGALT2, COLQ, COMMD4, COPE, COPG1, COPG2, COPS3, COPS7A, COQ10B, COQ4, COQ5, COQ9, CORO1B, COTL1, COX10, COX11, COX4I1, COX5B, CPA5, CPAMD8, CPEB4, CPLANE1, CPNE2, CPNE7, CPOX,
CPQ, CPSF3, CPSF4, CPSF6, CPVL, CPXM1, CRABP1, CRACR2A, CRADD, CREB3L4, CREBRF, CRELD1, CRELD2, CRISPLD2, CROCC, CRPPA, CRYBG1, CRYBG2, CSF1, CSNK1D, CSNK1G1, CSPG4, CSRNP1, CST11, CST2,
CST9, CST9L, CTDP1, CTNNA2, CTNNBIP1, CTNND2, CTSK, CTU1, CTXN2, CTXN3, CUEDC2, CX3CL1, CXCL3, CXCL5, CYB561A3, CYB561D2, CYB5D2, CYB5R1, CYFIP1, CYLD, CYP51A1, CYP7B1, CYRIB, CYSTM1, CZIB,
DAAM1, DAAM2, DAB1, DANCR, DAOA, DAPK3, DARS1, DAZAP2, DBIL5P, DBN1, DBNDD1, DBX1, DCAF13, DCAF15, DCBLD2, DCHS2, DCK, DCLRE1B, DCTN6, DCUN1D1, DCUN1D2, DDB1, DDIT4L, DDN, DDX19B,
DDX20, DDX49, DDX51, DDX54, DEFA10P, DEGS1, DELE1, DENND5A, DENND6B, DENR, DES, DESI2, DFFB, DGCR6L, DGKH, DHCR7, DHDH, DHFR, DHRS13, DHRS3, DHX32, DHX35, DHX38, DHX57, DHX8,
DIMT1, DIO3, DIP2A, DIRAS1, DIS3L, DKFZP434A062, DLEU7, DLX5, DLX6, DMAC2L, DMAP1, DMRTA1, DMRTA2, DMWD, DMXL2, DNAAF5, DNAH10, DNAH11, DNAI2, DNAJA1, DNAJA2, DNAJA3, DNAJB6, DNAJC13, DNAJC4,
DNAL1, DNAL4, DNER, DNLZ, DNM3, DNTTIP1, DOC2GP, DOCK2, DOK6, DOLPP1, DPCD, DPH3, DPH5, DPP6, DPPA3, DPY19L3, DPYS, DPYSL5, DRAP1, DRC1, DRC12, DRG1, DSN1, DTNB, DTYMK,
DUOX2, DUOXA1, DUOXA2, DUSP1, DUSP18, DUSP28, DUSP3, DVL2, DXO, DYNC1LI1, DYNLL1, DYNLRB1, DYRK3, DYSF, E2F4, E2F5, EAF1, EAF2, EBAG9, EBF3, ECH1, ECI1, ECI2, ECM1, ECT2L,
EDC3, EDEM2, EEF1A2, EEF1AKMT1, EEF1AKMT3, EFCAB13, EFCAB7, EFNA1, EFNA4, EFNB3, EFR3A, EHBP1, EHD3, EHMT1, EIF2AK2, EIF2AK3, EIF2B3, EIF3I, EIF3K, EIF4EBP3, EIF4ENIF1, EIF5B, ELAC1, ELAPOR1, ELAVL2,
ELL2, ELOF1, ELOVL3, ELP1, ELP5, EMC1, EMC2, EMC3, EMC7, EMC8, EMC9, EME1, EMP2, EMX1, EN2, ENOX1, ENPP5, ENTPD2, ENTPD7, ENTREP2, EPB41L4A, EPB41L5, EPDR1, EPHA10, EPHA2,
EPHA3, EPHA5, EPHA6, EPHX2, EPS8L3, EPSTI1, ERAP2, ERBB2, ERBB4, ERCC3, ERCC6, ERCC6L2, ERCC6L2-AS1, ERCC8, ERGIC3, ERICH6, ERICH6B, ERMP1, ERP44, ESM1, ESRRG, ETFA, ETHE1, ETV3, ETV4,
EVI5, EXOC3, EXOC3-AS1, EXOC7, EXOSC1, EXOSC10, EXOSC7, F10, F11, F13A1, FA2H, FAAP100, FABP12, FABP7, FAHD2A, FAM107A, FAM120B, FAM124B, FAM13B, FAM13C, FAM163B, FAM171A1, FAM171B, FAM177B, FAM184B,
FAM201A, FAM215A, FAM216A, FAM219B, FAM241B, FAM24B, FAM24B-CUZD1, FAM53A, FAM76A, FAM78A, FAM81A, FAM89B, FANCC, FANCD2, FANCE, FASTKD3, FAU, FBH1, FBN1, FBN3, FBP1, FBXL5, FBXO21, FBXO22, FBXO38,
FBXO41, FBXO45, FBXO47, FBXW2, FCHSD2, FDPS, FDXACB1, FEN1, FER, FER1L5, FERMT3, FERRY3, FGD1, FGD3, FGF10, FGF12, FGF14-IT1, FGF20, FGF23, FGFBP1, FGGY, FHIP1A, FHIP1B, FHIT, FIGNL1,
FIP1L1, FIRRM, FIS1, FITM2, FKBP11, FKBP15, FKBP3, FKBP4, FKBP8, FKTN, FLCN, FLII, FLJ30679, FLJ33534, FLVCR2, FLYWCH2, FMN2, FN3KRP, FNDC4, FNIP2, FNTA, FOXM1, FOXP1, FOXRED1, FOXRED2,
FRMD4B, FRMD8, FRS3, FSAF1, FSTL5, FTL, FYB2, FYTTD1, FZD2, FZD3, G0S2, GAB2, GABARAPL2, GABRA5, GABRA6, GABRG2, GALNS, GALNT11, GALNT6, GALNTL6, GAP43, GAPT, GAR1, GATC, GATD1,
GBE1, GBP3, GBX1, GCC2, GCK, GCNT2, GCOM1, GDAP1L1, GDAP2, GDE1, GDF3, GDPD2, GEMIN2, GEMIN4, GFER, GFRA3, GH1, GH2, GHR, GHRLOS, GHSR, GINS2, GIPC1, GIPC2, GJA5,
GJB2, GJD2, GJD4, GLDN, GLI4, GLIPR1L2, GLIS3, GLP1R, GLRX5, GLS2, GLT8D1, GLT8D2, GM2A, GMCL1, GNAI3, GNAT2, GNB4, GNB5, GNG10, GNG3, GNG8, GNPAT, GNPTAB, GNRHR2, GOLGA1,
GOLGA3, GOLGA4, GOLGA5, GOLGB1, GOLM2, GOLT1B, GON7, GORASP1, GOT1, GOT1L1, GPATCH3, GPC3, GPD1L, GPD2, GPHA2, GPN1, GPN3, GPR139, GPR148, GPR149, GPR151, GPR158, GPR161, GPR162, GPR176,
GPR27, GPR3, GPR6, GPR62, GPR63, GPR68, GPR83, GPR87, GPRC5C, GPS2, GPSM1, GPT2, GPX1, GPX3, GRAMD1A, GREB1L, GRIA1, GRIN3A, GRIP1, GRK1, GRM1, GRM2, GRM3, GRM8, GRPEL1,
GRWD1, GSS, GSTM2, GSTM3, GTF2F1, GTF2F2, GTF2H1, GTPBP4, GTSF1, GUCY1A2, GYS1, GYS2, H1-0, H1-2, H4C1, H4C5, HABP4, HACE1, HAND1, HARBI1, HAUS2, HAUS4, HBEGF, HCN1, HDAC1,
HDAC3, HDAC9, HEBP2, HECTD4, HECW1, HECW2, HELZ2, HEPN1, HERC1, HES2, HGS, HIBADH, HILPDA, HINFP, HIRIP3, HIVEP3, HK2, HMCES, HMCN1, HMGCL, HMGXB4, HMX3, HNRNPKP3, HNRNPL, HOMER3,
HOXB2, HOXD9, HPCAL1, HPD, HPS5, HPX, HRH3, HS3ST5, HSD11B1L, HSDL2, HSF1, HSPA12A, HSPA12B, HSPA13, HSPA2, HTR1E, HTR7, HTRA1, HTRA2, HVCN1, HYI, HYOU1, IARS1, ICAM1, ICAM2,
ICAM3, ICAM5, IDH3A, IDH3B, IDH3G, IFI30, IFITM3, IFNLR1, IFT122, IFT172, IFT57, IFT81, IGFBP2, IGFBP3, IGFBP6, IGFBPL1, IGFL2, IGHMBP2, IGSF22, IK, IKBKB, IKBKE, IL13RA1, IL2, IL20RA,
IL23A, IL2RB, IL5RA, INAVA, ING4, INHBE, INKA2, INO80C, INPP5F, INPP5K, INSIG1, INSM1, INSM2, INTS15, INTS4, INVS, IP6K1, IPO13, IPPK, IQCB1, IQCH, IQGAP3, IQSEC1, IRAG2, IRF3,
IRF9, IRGQ, IRX1, ISLR, ISLR2, ISM1, ISY1, ISY1-RAB43, ITGA2, ITGA3, ITGA4, ITGA5, ITGA8, ITGB3BP, ITPA, ITSN2, JAK2, JHY, JMJD4, KANK1, KAT7, KATNB1, KBTBD4, KCNA1, KCNA4,
KCNA5, KCNAB2, KCNH6, KCNH8, KCNJ2, KCNK1, KCNQ1DN, KCNQ5, KCNT2, KCTD11, KCTD13, KCTD20, KCTD21, KDF1, KDM3B, KDM6B, KIAA1217, KIAA1328, KIAA1614, KIF12, KIF19, KIF22, KIF3B, KIF7, KIF9,
KIRREL3, KLC4, KLF11, KLF15, KLF4, KLHDC7A, KLHL14, KLHL18, KLHL21, KLHL42, KLHL5, KLK8, KRI1, KRT23, KRT72, KRTAP10-10, KRTAP13-3, KRTAP2-1, KRTAP3-1, KRTCAP3, KSR2, L2HGDH, L3MBTL1, L3MBTL4, LAMA2,
LAMA4, LAMB2, LAMC2, LAMP1, LANCL2, LAP3, LARP1, LARP6, LATS1, LCA5, LCA5L, LCP1, LCTL, LDB3, LEFTY1, LEKR1, LGALS1, LGI2, LIAT1, LIG1, LIMA1, LIMK1, LIN52, LIN7C, LINC00111,
LINC00235, LINC00309, LINC00323, LINC00471, LINC00473, LINC00518, LINC00612, LINC00652, LINC01547, LINC01963, LINC02393, LINC02817, LINC02880, LINC03042, LINS1, LIPT1, LLGL2, LMF1, LMF2, LMNTD2, LMO3, LNPEP, LOC100128288, LOC100128398, LOC100128531,
LOC100129518, LOC100129931, LOC100131655, LOC100132356, LOC100132891, LOC100270746, LOC100270804, LOC100271832, LOC100287944, LOC100288181, LOC100288842, LOC100289473, LOC100505622, LOC100505658, LOC100505715, LOC100506023, LOC100507156, LOC100507250, LOC146513, LOC148413, LOC148709, LOC257396, LOC283731, LOC284023, LOC284080,
LOC375196, LOC389705, LOC392232, LOC399815, LOC440117, LOC440700, LOC554206, LOC643923, LOC644838, LOC646999, LOC728392, LOX, LOXHD1, LOXL4, LPAR4, LPAR5, LPCAT4, LPGAT1, LPIN3, LPL, LRFN3, LRP2, LRRC14, LRRC23, LRRC25,
LRRC27, LRRC46, LRRC55, LRRC57, LRRC73, LRRC8E, LRRK1, LRTM1, LSM10, LSM4, LSM7, LTF, LTN1, LXN, LY75, LY75-CD302, LYRM2, LYRM4, LYRM7, LYSMD1, LZTFL1, LZTR1, MAB21L2, MACROD1, MAD2L2,
MADD, MAGI2, MAGI3, MAGOHB, MAML1, MAN1A2, MAN2C1, MANEAL, MAP2K3, MAP2K5, MAP2K7, MAP3K13, MAP4K2, MAPK13, MAPK8IP2, MAPK8IP3, MAPKAPK3, MAPKAPK5, MARCKSL1, MARF1, MARK1, MARK2P9, MAST2, MASTL, MAT2A,
MATN3, MAU2, MBD2, MBTPS1, MC4R, MCEE, MCFD2, MCM2, MCM3, MCM5, MCOLN3, MDGA2, MEAF6, MECOM, MED10, MED19, MED20, MED27, MED31, MED8, MEF2A, MEGF6, MEGF9, METAP1D, METAP2,
METTL1, METTL14, METTL18, METTL25, METTL4, METTL6, MFAP2, MFAP5, MFF, MFN2, MFSD12, MGA, MGAT2, MGAT4A, MGAT5B, MIB2, MICAL1, MICOS13, MICU1, MIEF1, MIEN1, MINPP1, MIOS, MIPEP, MIR100HG,
MIR1182, MIR1227, MIR124-1, MIR125A, MIR1284, MIR1289-2, MIR135B, MIR152, MIR17, MIR183, MIR18A, MIR196A1, MIR19A, MIR19B1, MIR203A, MIR203B, MIR20A, MIR210HG, MIR2277, MIR29A, MIR301A, MIR30B, MIR3178, MIR3189, MIR34B,
MIR34C, MIR3621, MIR3651, MIR3655, MIR365A, MIR3664, MIR3665, MIR3935, MIR4270, MIR4277, MIR4308, MIR4310, MIR4311, MIR4449, MIR4460, MIR4479, MIR4505, MIR4519, MIR4636, MIR4669, MIR4698, MIR4708, MIR4724, MIR4736, MIR4756,
MIR4761, MIR4762, MIR4768, MIR4770, MIR4783, MIR4801, MIR484, MIR488, MIR564, MIR570, MIR577, MIR611, MIR618, MIR626, MIR641, MIR9-1HG, MIR92A1, MIR96, MIRLET7F1, MIS12, MIX23, MKS1, MMAB, MMACHC, MME,
MMP19, MMP24, MMRN2, MOCOS, MOCS1, MOCS2, MOCS3, MOGAT2, MON1B, MORN2, MOV10, MPHOSPH10, MPI, MPND, MPP4, MPV17, MPV17L2, MRGPRX1, MRM2, MROH8, MRPL12, MRPL2, MRPL21, MRPL27, MRPL43,
MRPL49, MRPL50, MRPL52, MRPL58, MRPL9, MRPS12, MRPS15, MRPS2, MRPS26, MRPS34, MRPS7, MRRF, MRTO4, MS4A6A, MSH3, MT1DP, MT1F, MT1IP, MT1X, MT2A, MTA3, MTERF2, MTF1, MTFR2, MTHFD2L,
MTHFR, MTIF2, MTNR1A, MTRF1L, MTRR, MTX1, MTX3, MVB12A, MVB12B, MVK, MVP, MYADM, MYBBP1A, MYBL2, MYBPC2, MYBPC3, MYCBP, MYH2, MYH7B, MYO1F, MYO3B, MYO5A, MYO9A, MYO9B, MYOG,
MYORG, MYOZ2, MYZAP, NAALAD2, NADK2, NAIF1, NARS2, NAT10, NAT2, NAT9, NATD1, NAV1, NBEA, NBL1, NBPF1, NBR1, NBR2, NCAM1, NCAPH, NCCRP1, NCF2, NCOA3, NCOA4, NCR1, NCR3LG1,
NCS1, NDC80, NDE1, NDNF, NDOR1, NDST1, NDUFA2, NDUFA6, NDUFA9, NDUFAB1, NDUFAF2, NDUFAF6, NDUFS2, NDUFS3, NDUFV2, NECAB3, NECAP2, NEDD4, NEFH, NEK10, NEK3, NEK9, NEURL2, NFATC2, NFKBIB,
NFKBIZ, NFS1, NGDN, NGF, NGLY1, NHEJ1, NHLH2, NHLRC1, NHSL1-AS1, NIP7, NIPSNAP3A, NISCH, NIT1, NKAPD1, NKIRAS1, NKX2-8, NKX6-1, NLN, NLRP1, NLRP14, NLRP3, NMU, NOC3L, NOC4L, NOL7,
NOL8, NOL9, NOP14, NOP53, NOSIP, NPC1L1, NPHP4, NPPB, NPPC, NPTX1, NR1H3, NR2E1, NR2F1, NR2F2, NR4A1, NRIP2, NRN1L, NRXN3, NT5C, NT5M, NTAN1, NTHL1, NTMT2, NTN1, NTRK3,
NTSR1, NUCB2, NUDT1, NUDT21, NUDT9, NUFIP1, NUP107, NUP133, NXF1, NXPH1, NXPH2, NXPH3, OAT, OAZ3, OGFOD1, OGFOD3, OGG1, OLFM2, OLFML3, ONECUT2, OPA3, OR6C70, ORAI3, ORC1, OSBP2,
OSBPL2, OSBPL6, OSBPL7, OSGIN1, OST4, OTULIN, OXLD1, OXNAD1, OXSM, P4HTM, PABPC4L, PACRGL, PACS1, PACS2, PAFAH1B3, PAFAH2, PAG1, PAK4, PAK5, PALM2AKAP2, PALM3, PAQR3, PAQR8, PARD6B, PARL,
PARM1, PARP14, PARP4, PARS2, PATL1, PAX1, PAX2, PAXBP1-AS1, PC, PCCA, PCDH20, PCDH8, PCDH9, PCDHB1, PCED1B, PCLO, PCOLCE, PCOLCE2, PCOTH, PCP4L1, PCSK1, PCSK7, PCSK9, PDAP1, PDCD11,
PDCL3, PDE12, PDE3B, PDE4B, PDE6B, PDGFC, PDGFD, PDK2, PDP1, PDZD8, PECR, PEMT, PENK, PEPD, PET100, PEX11B, PEX11G, PEX3, PEX7, PFAS, PFKL, PFKM, PFN4, PGAP2, PGBD2,
PGBD4, PGD, PGGHG, PGM2, PGM2L1, PHETA1, PHF7, PHYHD1, PHYHIPL, PI4KA, PIAS3, PICK1, PID1, PIEZO2, PIGG, PIGM, PIGZ, PIH1D2, PIK3AP1, PIK3CG, PIK3R2, PIM2, PIN1, PITHD1, PITPNM1,
PITX2, PKDCC, PKMYT1, PKN1, PKP2, PLA2G2E, PLA2G3, PLA2G4F, PLAT, PLAUR, PLBD2, PLCB2, PLCD4, PLCL2, PLCXD2, PLD2, PLD3, PLEKHA1, PLEKHA2, PLEKHA8, PLEKHF1, PLEKHG7, PLOD1, PLOD2, PLPPR1,
PLTP, PLXNC1, PMM2, PMPCA, PMPCB, PNISR, PNMA8A, PNPLA1, PNPLA3, PNPLA5, POC1A, POGZ, POLD1, POLD3, POLD4, POLDIP2, POLH, POLL, POLR1C, POLR2F, POLRMT, POMP, POP5, POP7, POU2F2,
POU3F2, POU6F1, PP14571, PPARA, PPARD, PPCS, PPFIA1, PPHLN1, PPIF, PPIL6, PPM1M, PPP1R14B, PPP1R14C, PPP1R1A, PPP1R36, PPP1R3D, PPP1R42, PPP2R2C, PPP4R2, PPP6C, PRCP, PRDM8, PRDX6, PRELID2, PRKAB1,
PRKACA, PRKCH, PRKCSH, PRKD1, PRM3, PRMT2, PRMT7, PROSER3, PROZ, PRPF31, PRPF38A, PRPH, PRR14, PRR19, PRRT1, PRRT2, PRRX1, PRSS22, PRSS3P2, PRSS8, PSAPL1, PSIP1, PSMA1, PSMA8, PSMC4,
PSMD3, PSMD6, PSMD9, PSME2, PSME3, PSRC1, PTAFR, PTCD1, PTCD3, PTCHD4, PTGDR, PTGER2, PTGER3, PTH2, PTP4A1, PTPMT1, PTPN3, PTPRR, PTPRZ1, PUS3, PXT1, PYGO1, QARS, QPCTL, QSOX2,
QTGAL, RAB19, RAB3C, RAB3GAP1, RAB4A, RABGAP1L, RABIF, RAD1, RAD18, RAD51AP1, RAD54L, RAD54L2, RAI14, RALBP1, RALGAPA2, RAMAC, RAMP1, RAMP2, RANBP10, RANGAP1, RANGRF, RAPGEF5, RARRES1, RARRES2, RASGEF1C,
RASGRP4, RASSF2, RASSF3, RASSF4, RASSF6, RASSF7, RASSF9, RB1, RBBP5, RBBP8NL, RBFA, RBIS, RBL1, RBM15B, RBM18, RBM22, RBM33, RBM8A, RBP4, RBSN, RCBTB1, RDH13, RECQL, RECQL4, RECQL5,
REEP2, REEP4, RELA, RELL1, RELT, REXO4, RFC2, RFT1, RFX4, RFX5, RFX6, RGMA, RGS10, RGSL1, RHBDD2, RHBDF1, RHBDL2, RHBDL3, RHEBL1, RHNO1, RHOBTB1, RHOF, RHOJ, RHOT2, RIC3,
RIDA, RILPL1, RIOX1, RITA1, RMC1, RMND5B, RNF126, RNF149, RNF167, RNF169, RNF214, RNF217, RNF40, RNFT2, RNPEPL1, RNU6ATAC, ROGDI, ROMO1, ROPN1L, RORB, RPAP3, RPF2, RPL15, RPL27, RPL36AL,
RPRD1B, RPS13, RPS27A, RPS6KA2, RPS6KA5, RPS6KC1, RPUSD4, RRP15, RSPH1, RSRC1, RSU1, RTCB, RTN1, RTN3, RTN4RL2, RTRAF, RUBCN, RUNDC1, RUNX1, RUSC1, RUSC2, RUSF1, RUVBL2, RWDD3, RWDD4,
RYBP, RYR1, S100A2, S100A5, S100B, S1PR5, SAAL1, SACK1B, SAMD5, SAMM50, SAP30BP, SARM1, SARS2, SCARNA16, SCARNA3, SCARNA6, SCD5, SCLT1, SCMH1, SCN4B, SCNN1B, SCT, SCUBE1, SCYL1, SCYL2,
SDE2, SDF4, SDHAF1, SDHD, SDR39U1, SEC23B, SEC24C, SEC24D, SELENOO, SELENOT, SELL, SEMA3C, SEMA6C, SENP1, SEPTIN12, SEPTIN3, SERGEF, SERINC3, SERPINA5, SERPINB8, SERTAD3, SESTD1, SETD7, SEZ6L, SF3A1,
SF3B4, SF3B5, SFRP1, SFRP5, SFSWAP, SFXN4, SGCB, SGPP1, SGTA, SGTB, SH2D5, SH3TC2, SHANK3, SHC3, SHD, SHH, SHISA3, SHISA5, SHKBP1, SHQ1, SIGLECL1, SIRAL1, SIRT2, SKA1, SKAP1,
SL, SLAIN1, SLBP, SLC10A4, SLC10A6, SLC13A3, SLC15A2, SLC16A12, SLC16A2, SLC16A9, SLC17A5, SLC1A2, SLC1A4, SLC20A2, SLC22A20P, SLC22A31, SLC22A4, SLC24A3, SLC25A10, SLC25A11, SLC25A12, SLC25A18, SLC25A20, SLC25A33, SLC25A35,
SLC25A42, SLC25A51, SLC26A10P, SLC26A2, SLC26A5, SLC26A6, SLC27A2, SLC28A3, SLC29A3, SLC2A2, SLC2A4, SLC2A4RG, SLC2A6, SLC30A2, SLC31A1, SLC34A2, SLC35A3, SLC35A4, SLC35B1, SLC35D3, SLC35E1, SLC35E4, SLC35F1, SLC35G2, SLC35H1,
SLC36A2, SLC37A2, SLC38A5, SLC38A6, SLC38A9, SLC39A1, SLC39A13, SLC43A2, SLC44A3, SLC4A11, SLC4A1AP, SLC67A2, SLC6A5, SLC6A9, SLC75A1, SLC7A6OS, SLC8A1, SLC8B1, SLF2, SLIRP-OT1, SNORC, SPMIP3, SPMIP5, SPRING1, STMP1,
TCIM, TEDC2, THAP12, TIMM29, TLCD3B, TMEM268, TMEM94, TSLIG2, TWNK, XTBD1, YJU2, ZBED11, ZNF22-AS1

Set: H3K4me1_H1 BMP4 Derived Mesendoderm Cultured Cells
